mammary gland epithelial cell proliferation
Homo sapiens, Gene Ontology annotations

The multiplication or reproduction of mammary gland epithelial cells, resulting in the expansion of a cell population. Mammary gland epithelial cells make up the covering of surfaces of the mammary gland. The mammary gland is a large compound sebaceous gland that in female mammals is modified to secrete milk.

Identifier: GO:0033598
Parent terms: is a epithelial cell proliferation; part of mammary gland epithelium development
Aspect: biological process
Evidence codes: IEA electronic annotation; ISS sequence or structural similarity

Genes annotated directly (2):
- ID2 (inhibitor of DNA binding 2): involved in, ISS; IEA
- EPHA2 (EPH receptor A2): involved in, ISS; IEA
